Organism: Homo sapiens
Source: miEAA, NPInter mature

microRNAs (1):
hsa-miR-140-3p

microRNA set: NONHSAG048602
